Disease: hypertrophic cardiomyopathy 25
Species: Homo sapiens
Database: GenCC gene-disease validity submissions
Identifier: MONDO:0011843

Genes (1):
- TCAP (titin-cap): moderate (autosomal dominant, Ambry Genetics); strong (autosomal dominant, Labcorp Genetics (formerly Invitae)) PMID:9350988 PMID:9804419
